Organism: Xenopus laevis
Source: Gene Ontology annotations
Aspect: biological process
Evidence codes: IEA electronic annotation; ISS sequence or structural similarity

Genes annotated directly (1):
- agtpbp1.L (ATP/GTP binding carboxypeptidase 1 L homeolog): acts upstream of or within, ISS

Genes annotated directly: acts upstream of or within, IEA (6):
sall1.L sall1.S sall3.L sall3.S sall4.L sall4.S

GO term: olfactory bulb development
The progression of the olfactory bulb over time from its initial formation until its mature state. The olfactory bulb coordinates neuronal signaling involved in the perception of smell. It receives input from the sensory neurons and outputs to the olfactory cortex.
Identifier: GO:0021772
Parent terms: is a animal gross anatomical part developmental process; part of olfactory lobe development
